# nuclear-transcribed mRNA catabolic process

Organism: Aspergillus nidulans FGSC A4
Source: Gene Ontology annotations
Aspect: biological process
Evidence codes: IBA biological aspect of ancestor; IEA electronic annotation

The chemical reactions and pathways resulting in the breakdown of nuclear-transcribed mRNAs in eukaryotic cells.

Genes annotated directly (3):
- rat1 (ssRNA exonuclease RAT1): involved in, IBA
- ANIA_04617 (exosome non-catalytic core subunit RRP40): involved in, IBA
- ANIA_03014 (SKI complex subunit tetratricopeptide repeat protein SKI3): involved in, IBA

Genes annotated directly: involved in, IEA (6):
- ANIA_00767 (putative small nuclear ribonucleoprotein (LSM7))
- ANIA_01521 (DNA-directed RNA polymerase II subunit RPB7)
- ANIA_11250 (exosome non-catalytic core subunit CSL4)
- LSM4
- ANIA_08845 (proline-rich nuclear receptor coactivator motif-containing protein)
- ANIA_03812 (exosome non-catalytic core subunit SKI6)

Genes annotated directly: involved in, IBA; IEA (5):
ANIA_06142, ANIA_06902, ANIA_10406, ANIA_11052, rai1

Further genes annotated to more specific terms (48):
- pan2
- ANIA_10164 (nuclear and cytoplasmic polyadenylated RNA-binding protein pub1)
- ANIA_07714 (uncharacterized protein)
- ANIA_01178 (mago nashi family protein)
- ANIA_07554 (oxidative DNA demethylase)
- ANIA_10719 (U4/U6-U5 snRNP complex subunit LSM6)
- ANIA_06111 (exosome non-catalytic core subunit RRP45)
- ANIA_05154 (uncharacterized protein)
- ANIA_04530 (putative translation factor pelota)
- ANIA_02080 (translation termination factor GTPase eRF3)
- ANIA_06244 (exosome non-catalytic core subunit RRP42)
- vts1
- ANIA_07492 (putative mRNA decapping hydrolase)
- pan3
- ANIA_06587 (mRNA-binding protein PUF3)
- ANIA_06007 (SKI complex RNA helicase subunit SKI2)
- ANIA_07474 (putative RNA binding protein Jsn1)
- ANIA_00646 (putative regulator of nonsense transcripts)
- ANIA_04631 (ribonuclease P subunit p20 family protein)
- ANIA_02751 (protein pat1)
- ANIA_06507 (NCBP1 family protein)
- ANIA_10228 (CCR4-NOT core ubiquitin-protein ligase subunit MOT2)
- ANIA_05001 (uncharacterized protein)
- ccr4
- ANIA_00282 (uncharacterized protein)
- ANIA_02153 (3' exoribonuclease family protein)
- ANIA_05694 (protein cutB)
- ANIA_02252 (uncharacterized protein)
- ANIA_07298 (endonuclease/exonuclease/phosphatase family protein)
- htz1 (histone H2AZ)
- ANIA_05898 (CCR4-NOT core subunit CDC36)
- ANIA_10010 (decapping enzyme complex catalytic subunit DCP2)
- ANIA_01944 (zinc knuckle domain protein)
- ANIA_06695 (protein nmdA)
- ANIA_07746 (protein dcp1)
- ANIA_06495 (uncharacterized protein)
- ANIA_03669 (CCR4-NOT core subunit CAF40)
- ANIA_00653 (Smr domain-containing protein)
- ANIA_03657 (exosome catalytic subunit DIS3)
- ANIA_04965 (CCR4-NOT core subunit CDC39)
- ANIA_07628 (CCR4-NOT core DEDD family RNase subunit POP2)
- ANIA_01340 (polyadenylate-binding protein)
- ANIA_00874 (polynucleotide adenylyltransferase PAP1)
- ANIA_03739 (protein snxA)
- ANIA_07665 (putative exosome complex subunit Rrp46)
- ANIA_00505 (putative nonsense-mediated mRNA decay protein Upf3)
- ANIA_06893 (mRNA decapping enhancer EDC3)
- ANIA_04585 (uncharacterized protein)

Identifier: GO:0000956
Synonyms: nuclear mRNA breakdown; nuclear mRNA catabolism; nuclear mRNA degradation
Parent terms: is a mRNA catabolic process
Child terms with annotated genes: nuclear-transcribed mRNA catabolic process, nonsense-mediated decay (10); nuclear-transcribed mRNA catabolic process, deadenylation-dependent decay (22); nuclear-transcribed mRNA poly(A) tail shortening (10); deadenylation-dependent decapping of nuclear-transcribed mRNA (7); nuclear-transcribed mRNA catabolic process, RNase MRP-dependent (3); nuclear-transcribed mRNA catabolic process, deadenylation-independent decay (7); nuclear-transcribed mRNA catabolic process, non-stop decay (4); nuclear-transcribed mRNA catabolic process, no-go decay (1); nuclear mRNA surveillance (13); histone mRNA catabolic process (1)
